Highly expressed in Fibroblast
Rattus norvegicus, miEAA, Cellular miRNAome Highly expressed mature

microRNAs (11):
- rno-let-7c-5p
- rno-let-7f-5p
- rno-let-7i-5p
- rno-miR-100-5p
- rno-miR-10b-5p
- rno-miR-127-3p
- rno-miR-143-3p
- rno-miR-21-5p
- rno-miR-22-3p
- rno-miR-222-3p
- rno-miR-27a-3p
